HSFY2 (heat shock transcription factor Y-linked 2)
Homo sapiens, ChEA3 tissue library, all tissues

Content: genes co-expressed with the factor in samples of this tissue

Co-expressed genes (300):
RP11-249L12.1, HSFY1P1, SPATA31A1, RP11-98J23.1, C21orf140, AKAP4, RP11-384K6.6, PRM2, PRM1, CRISP2, GTSF1L, SOFU1, U51561.1, CTA-246H3.8, SPATA31C2, CABS1, DRICH1, FSCB, RP11-527L4.9, HMGB4, TPD52L3, SPATA31A3, SPATA31C1, C2orf78, GTF2IP12,
LRTM3, RP11-266L9.3, CTC-441N14.4, TRIM42, TXNDC2, TCP11, C3orf22, TBC1D3F, RNF148, CAPZA3, MS4A14, CTAGE1, SOX30, ODF1, RP11-360D2.1, PRNT, ACSBG2, KIF2B, TPPP2, SPATA3, LRRC37A6P, OR7E104P, RP11-1379J22.7, CALR3, SMCP,
RP11-798K23.3, CCDC54, PPP1R2C, SPPL2C, TBC1D28, SPATA31A5, TEX55, PGK2, DUSP21, TMCO2, TEX44, HSFY1, RNF133, SPATA31D5P, RAD21L1, SPATA31D1, TBATA, GARIN6, LRRC74A, RP11-505K9.4, CCDC188, TMCO5B, SPATA31F2P, AC130709.1, RP11-848G14.5,
DNAJB8, GARIN3, SPZ1, C20orf173, RP11-566K19.5, DNAJB7, RNF151, RP11-486O13.5, ACTL7A, SRRM5, C16orf78, NSUN4, ADAM6, RNASE11, TSSK6, SPACA4, RP11-404K5.2, RP11-613H2.1, TSKS, IRGC, RP11-526D8.7, PRR30, TMEM191A, PHF7, SPEM1,
TMEM31, ACKR5, OR2H1, OR7E156P, RP11-1109M24.13, SPATA31F1, RP13-254B10.1, EIF4BP8, CCDC196, GTF2IP20, AKNAD1, SPATA31E1, SPATA31A6, RGS22, RP11-104H15.12, LRRC37A3, SPANXN5, C20orf141, BPIFA3, UBE2U, UBQLN3, LRRC37A12P, FAM209A, C10orf62, C11orf42,
GARIN1B, FNDC8, PRSS37, RP11-402G3.5, H1-7, UBQLNL, ZNRF4, TRMT5, ACTL7B, PRM3, RP11-24M17.5, TEX56P, TNP1, OR11K1P, RP11-114H24.2, RGPD3, RNASEH1P2, RP5-1042K10.12, HOMER2P1, SUMO1P1, TMEM191C, NPIPB7, LELP1, CIMAP1D, OR7E101P,
GARIN5B, ETNK2, NPIPB6, FAM209B, CFAP144P1, GOLGA6L7, SPATC1, UBL4B, RP4-816N1.8, MROH5, IQCF4P, TSSK1B, RP11-1023L17.2, ACTRT2, RP11-244K5.6, CST13P, TSSK3, GARIN4, SLC6A10P, PRSS54, C10orf120, TSSK2, GOLGA6L10, TTLL8, RP11-508N22.9,
NEFHP1, SPANXN1, RP11-457D20.2, ZIM2, LMNTD2, AXDND1, RP11-726G1.1, RP11-322N21.2, FAM187B, TEKT5, NPIPB4, TSPAN16, GOLGA6L3P, RP11-578F21.4, ASB12, SPATA31D3, RP11-727F15.14, GOLGA8F, BOD1L2, C9orf50, TBC1D3P1, PCSK4, CTB-134H23.2, PRSS51, RP11-91K8.4,
ELOA2, GOLGA6B, TRIM17, GOLGA6D, RP11-162O14.1, RP11-162O14.2, EVX2, RP11-100G15.12, CPAP, DNAJC4, SPEM2, OR5E1P, FAM238B, GARIN2, ZDHHC19, MROH2B, HOMER2P2, SEPTIN4, GOLGA6L2, EVX1, RP11-823P9.3, COX8C, DBIL5P, TBC1D26, NUPR2,
NPHS2, GOLGA6L22, CCDC185, GIGYF2, LRRC37A9P, RP11-974F13.5, FAM186A, C16orf82, LRRC37A4P, GOLGA6C, GOLGA8T, SPMIP4, AC000095.12, HCN4, EQTN, H1-9P, GPR18, ANO2, RTP5, GOLGA2P6, CCDC179, GOLGA8O, RP11-566K19.9, SPATA32, HLA-F,
MEIOC, SPATA12, FAM153A, TEX38, SMKR1, SPMAP1, TBC1D3G, GOLGA6A, SSMEM1, DCDC2C, RP11-15B24.3, OVOS2P, KRT33A, ALLC, VCY, VCY1B, BMS1P7, SSUH2, FUNDC2P2, GOLGA8K, GOLGA6L5P, TMPRSS4, GOLGA6L6, RP11-403F21.4, HSPA1L,
OXCT2, AKAP3, NT5DC4, GOLGA8G, CBY2, ZP3RP, FAM90A1, FAM153B, ZC3H10, ADAM20P1, RFPL3S, TBC1D3P2, LRRC37A11P, ADAMTS17, MARCHF10, USP6, TBC1D29P, RIMBP3, LRRC37A17P, CCDC63, ATXN3L, FBXO39, MS4A6E, RP11-504G3.4, ALMS1
